Organism: Mus musculus
Source: Enrichr library MGI Mammalian Phenotype 2017
Set type: genes associated with a phenotype

Genes (126):
Acer1, Acvr1, Apc, Por, Arid3b, Asxl1, Bcl2l1, Bmpr1b, Braf, Brca1, Brca2, Brd1, Bub1b, Cacna1a, Cbfb, Ccbe1, Cd200, Cdc25a, Cdca8, Cdh5, Cdx2, Cep152, Chd4, Chek1, Chi3l1,
Cited2, Col8a2, Cul1, Dctn1, Edar, Ehd4, Emg1, Erf, Fasl, Fas, Fblim1, Fen1, Foxi1, Fshr, G2e3, Gata4, Gba2, Gdf11, Gjc1, Glmn, Gnl3, Grem1, Hif1a, Ikbkg, Ilf3,
Ing2, Itgb1, Kat14, Kcnj6, Kcnma1, Kdm1a, Kif14, Kif18a, Kitl, Kmt2b, Kras, Tbx1, Lrp2, Map2k5, Atr, Mpg, Pip, Msrb3, Myd88, Mymk, Nbn, Nckap1, Ncstn, Nfkb1, Nog,
Nol3, Npm1, Pak4, Parp1, Pdcd1, Pdgfra, Pias2, Plp1, Pnpla6, Polg, Ptbp1, Pthlh, Rac1, Rad54l2, Raf1, Rb1, Rbbp6, Rbl2, Rln1, Rnf7, Selenon, Septin9, SERPINB1, Serpinb9, Shh,
Six1, Smad5, Ssbp3, Stk40, Sumo2, Syvn1, Tcrd, Terc, Tert, Tfam, Tfap2d, Tfrc, THUMPD3-AS1, Tnf, TP63, Tsc2, Ttn, Tulp3, Ubd, Upf1, Usp10, Vasn, Vcl, Vps25, Xrcc2,
Zbtb17

Gene set: MP:0006042 increased apoptosis
